Organism: Caenorhabditis elegans
Source: WormBase anatomy annotations

Genes expressed here (9):
- cln-3.1 (Battenin): WBPaper00027030
- cpr-1 (Gut-specific cysteine proteinase): WBPaper00003232
- elt-2 (Transcription factor elt-2): WBPaper00003129
- F53H8.3 (Major facilitator superfamily (MFS) profile domain-containing protein): WBPaper00005281
- hcp-3 (Histone H3-like centromeric protein hcp-3): uncertain, WBPaper00005281
- nhr-79 (Nuclear hormone receptor family member nhr-79;Nuclear receptor domain-containing protein): WBPaper00005281
- odd-1 (Protein odd-skipped-related 1)
- rpl-5 (Large ribosomal subunit protein uL18): WBPaper00005281
- srh-2 (G protein-coupled receptor;Serpentine Receptor, class H): WBPaper00002197

Genes expressed here: WBPaper00040986 (4):
- myrf-2 (Myelin regulatory factor homolog 2, N-terminal)
- sup-37 (C2H2-type domain-containing protein)
- ges-1 (Gut esterase 1)
- R144.3 (C2H2-type domain-containing protein)

Structure: int2D
Intestinal cell
Identifier: WBbt:0004353
Parent terms: is a intestinal cell
